Organism: Mus musculus
Source: Alliance of Genome Resources curated wild-type expression
Aspect: anatomical structure

Genes expressed here (2):
- Akr1c6 (aldo-keto reductase family 1, member C6): (TS23, RNA in situ) PMID:21267068
- Atp1b1 (ATPase, Na+/K+ transporting, beta 1 polypeptide): (TS23, RNA in situ) PMID:21267068

Structure: stomach fundus lumen
Identifier: EMAPA:18382
Parent terms: part of stomach fundus; part of stomach lumen
